Set: Stem Cell Breast Human
Species: Homo sapiens
Database: Enrichr library CellMarker 2024
Set type: marker genes of a cell type
Resource: http://bio-bigdata.hrbmu.edu.cn/CellMarker/

Genes (25):
ALDH1A1, ALDH1A2, ALDH1A3, ALDH1B1, ALDH2, CD24, CD44, CD70, CDH5, CXCR4, EGFR, ID2, ITGA6, ITGB1, ITGB3, KLF4, LEPR, LGR4, LGR5, LGR6, NANOG, POU5F1, PROM1, RNMT, THY1
